# EN (part 1 of 2)

Organism: Homo sapiens
Source: Harmonizome dataset COSMIC Cell Line Gene Mutation Profiles
Set type: cell line
Association: gene-cell line associations by mutation of gene in cell line
Measurement: gene mutation by data aggregation

Genes (5477):
A1CF, A2ML1, A4GNT, AAAS, AADACL3, AAGAB, AASDH, AASS, ABCA1, ABCA10, ABCA13, ABCA2, ABCA3, ABCA4, ABCA5, ABCA6, ABCA7, ABCA8, ABCA9, ABCB1, ABCB4, ABCB6, ABCB7, ABCB9, ABCC1,
ABCC10, ABCC11, ABCC12, ABCC3, ABCC6, ABCC8, ABCC9, ABCD4, ABCE1, ABCF1, ABCG1, ABHD12, ABHD12B, ABHD13, ABHD14B, ABHD17A, ABI3BP, ABL2, ABRA, ABRAXAS2, ABTB2, ABTB3, ACACB, ACAD10, ACADL,
ACADM, ACADS, ACADVL, ACAN, ACAP2, ACAT1, ACAT2, ACCS, ACE2, ACER2, ACHE, ACIN1, ACKR5, ACLY, ACOT11, ACOT12, ACOT6, ACOT7, ACOX3, ACRBP, ACRV1, ACSBG2, ACSF3, ACSL1, ACSL3,
ACSL4, ACSM3, ACTG2, ACTL8, ACTL9, ACTN2, ACTR1B, ACTR3, ACTR5, ACTRT1, ACVR1B, ACVR1C, ACVRL1, ADAM12, ADAM15, ADAM2, ADAM22, ADAM29, ADAM30, ADAM33, ADAM7, ADAM9, ADAMTS10, ADAMTS12, ADAMTS14,
ADAMTS15, ADAMTS16, ADAMTS17, ADAMTS2, ADAMTS20, ADAMTS4, ADAMTS5, ADAMTS6, ADAMTS7, ADAMTS9, ADAMTSL1, ADAMTSL3, ADAMTSL4, ADAP1, ADAR, ADARB1, ADCK2, ADCY1, ADCY10, ADCY2, ADCY3, ADCY5, ADCY9, ADD2, ADGB,
ADGRA3, ADGRB1, ADGRB3, ADGRD1, ADGRD2, ADGRE1, ADGRE2, ADGRE5, ADGRF1, ADGRF2P, ADGRF5, ADGRG3, ADGRG4, ADGRG6, ADGRL2, ADGRL4, ADGRV1, ADH7, ADIPOR2, ADNP2, ADORA2B, ADORA3, ADRA1A, ADRA2B, ADRB1,
ADSL, AEBP1, AFF2, AFF3, AFG1L, AFG2A, AFP, AFTPH, AGA, AGAP1, AGAP2, AGAP3, AGAP6, AGAP7P, AGBL2, AGBL3, AGFG1, AGL, AGO1, AGO2, AGPAT5, AGRN, AGT, AGTPBP1, AGXT,
AHCTF1, AHCY, AHCYL2, AHDC1, AHNAK2, AHSA2P, AIDA, AIP, AJUBA, AK9, AKAP11, AKAP12, AKAP13, AKAP4, AKAP6, AKAP8L, AKAP9, AKNA, AKR1B1, AKR1C1, AKR1C2, AKR1E2, AKT3, ALDH18A1, ALDH1L2,
ALDH2, ALG11, ALG12, ALG13, ALG2, ALG6, ALG9, ALK, ALKBH3, ALMS1, ALOX12, ALOX12B, ALOXE3, ALPK2, ALPK3, AMACR, AMBRA1, AMELX, AMER1, AMER2, AMFR, AMMECR1L, AMN1, AMOTL1, AMPD2,
AMPH, ANAPC1, ANAPC11, ANAPC2, ANAPC4, ANGEL2, ANGPTL2, ANGPTL5, ANK1, ANK2, ANK3, ANKAR, ANKIB1, ANKRD12, ANKRD17, ANKRD18A, ANKRD20A20P, ANKRD20A4P, ANKRD26, ANKRD29, ANKRD30A, ANKRD30B, ANKRD31, ANKRD34A, ANKRD36,
ANKRD36C, ANKRD46, ANKRD50, ANKRD52, ANKRD54, ANKRD6, ANKRD62, ANKS1A, ANKZF1, ANO1, ANO2, ANO3, ANO6, ANO8, ANO9, ANOS1, ANP32B, ANPEP, ANTXR1, ANTXR2, ANXA10, ANXA11, ANXA6, AOAH, AOC2,
AP1G1, AP1S1, AP2A1, AP2A2, AP3B1, AP3M1, AP4E1, APAF1, APBA2, APBB1, APBB1IP, APC, APCDD1, APEX2, APH1B, APLF, APLP1, APMAP, APOB, APOBEC3G, APOL6, APOO, APP, APTX, AQP1,
AQP2, AQP4, AQP9, AQR, ARAP2, ARAP3, AREG, ARF4, ARFGAP1, ARFGEF1, ARFGEF3, ARHGAP10, ARHGAP17, ARHGAP18, ARHGAP20, ARHGAP21, ARHGAP22, ARHGAP24, ARHGAP26, ARHGAP27, ARHGAP29, ARHGAP30, ARHGAP32, ARHGAP35, ARHGAP44,
ARHGAP5, ARHGDIA, ARHGEF10, ARHGEF10L, ARHGEF11, ARHGEF15, ARHGEF17, ARHGEF3, ARHGEF33, ARHGEF37, ARHGEF4, ARHGEF40, ARHGEF9, ARID1A, ARID1B, ARID2, ARID3B, ARID4A, ARID4B, ARID5A, ARID5B, ARK2C, ARL13B, ARL17A, ARL8B,
ARMC8, ARMC9, ARMCX6, ARPC5, ARR3, ARRB2, ARRDC2, ARRDC4, ARSA, ARSH, ARSJ, ARV1, ASAP1, ASB15, ASB3, ASB4, ASCC3, ASGR1, ASH1L, ASNS, ASNSD1, ASPG, ASPM, ASS1, ASTL,
ASTN2, ASXL1, ASXL3, ATAD2, ATAD2B, ATAD3A, ATAD5, ATE1, ATF4, ATF5, ATF7IP, ATF7IP2, ATG2A, ATG2B, ATIC, ATL2, ATM, ATMIN, ATOSA, ATOSB, ATP10D, ATP11B, ATP11C, ATP12A, ATP13A3,
ATP13A5, ATP1A3, ATP1A4, ATP1B1, ATP1B2, ATP2A1, ATP2A2, ATP2B2, ATP2B3, ATP2B4, ATP2C1, ATP4A, ATP6V0A1, ATP6V0A2, ATP6V0A4, ATP6V1A, ATP6V1C2, ATP6V1H, ATP7A, ATP7B, ATP8B1, ATP8B2, ATP8B4, ATP9A, ATP9B,
ATR, ATRN, ATRNL1, ATRX, ATXN1, ATXN2, ATXN2L, ATXN7L1, AUH, AURKA, AVEN, AXDND1, AXIN1, AXIN2, B3GALNT1, B3GALNT2, B3GALT2, B3GALT4, B3GALT5, B3GLCT, B3GNT1, B3GNT2, B3GNT3, B3GNT5, B4GALNT2,
B4GALNT4, B4GALT5, BABAM2, BACH2, BAG3, BAG6, BAHCC1, BAIAP2, BAMBI, BARD1, BARHL2, BASP1, BATF2, BAZ1A, BAZ1B, BAZ2A, BAZ2B, BBOX1, BBS1, BBS10, BBS12, BBS2, BBS7, BBX, BCAS3,
BCHE, BCKDHB, BCL10, BCL11A, BCL2A1, BCL6B, BCL9L, BCLAF1, BCO2, BCR, BDH1, BDKRB2, BDP1, BEND5, BEST1, BEST3, BEX3, BHMT, BICC1, BICD1, BICD2, BICRA, BICRAL, BIN1, BIRC2,
BIRC6, BLM, BLMH, BLNK, BLOC1S2, BLTP1, BLTP3B, BMAL2, BMP1, BMP2, BMP3, BMP4, BMPR1B, BMPR2, BMX, BNC1, BNC2, BNIP1, BNIPL, BOC, BOD1L1, BOP1, BPGM, BPIFB6, BPNT1,
BPTF, BRAF, BRCA2, BRD1, BRD10, BRD2, BRD3, BRD4, BRD7, BRD9, BRINP3, BRMS1, BROX, BRSK2, BRWD1, BRWD3, BSCL2, BSDC1, BSN, BTAF1, BTBD19, BTBD7, BTBD8, BTG3, BTK,
BTN1A1, BTN2A1, BTN3A1, BTN3A2, BTNL9, BYSL, BZW1, C1QL3, C1QTNF2, C1QTNF4, C1QTNF5, C1QTNF6, C1QTNF9B, C2CD2, C2CD5, C3, C5AR2, C7, CA2, CA8, CAB39, CAB39L, CABIN1, CABLES2, CACNA1A,
CACNA1C, CACNA1D, CACNA1E, CACNA1F, CACNA1G, CACNA1S, CACNA2D1, CACNA2D2, CACNA2D3, CACNA2D4, CACNB2, CACNB3, CACNB4, CACNG3, CACNG6, CACNG8, CACUL1, CAD, CADM2, CADM3, CADPS2, CALB2, CALCR, CALCRL, CALD1,
CALHM2, CALHM5, CALU, CAMKK2, CAMSAP1, CAMSAP2, CAMSAP3, CAMTA1, CAMTA2, CAPN10, CAPN11, CAPN15, CAPN2, CAPN5, CAPN6, CAPN9, CAPRIN2, CARD6, CARF, CARMIL1, CARMIL2, CARS1, CASD1, CASK, CASKIN1,
CASKIN2, CASP10, CASP8AP2, CASP9, CASZ1, CAT, CATSPER1, CATSPER3, CATSPERT, CAV2, CAVIN2, CBLL1, CBLN3, CBS, CBY2, CC2D1A, CCAR1, CCAR2, CCDC106, CCDC110, CCDC112, CCDC122, CCDC125, CCDC136, CCDC138,
CCDC141, CCDC144CP, CCDC149, CCDC15, CCDC160, CCDC169, CCDC17, CCDC175, CCDC18, CCDC33, CCDC39, CCDC40, CCDC59, CCDC60, CCDC66, CCDC68, CCDC7, CCDC73, CCDC74B, CCDC77, CCDC82, CCDC83, CCDC85A, CCDC87, CCDC88A,
CCDC88B, CCDC88C, CCDC89, CCKAR, CCL18, CCL20, CCL4L1, CCNB1, CCNB1IP1, CCNB3, CCNG2, CCNH, CCNI, CCNI2, CCNJL, CCNK, CCNT1, CCP110, CCR2, CCR3, CCR5, CCSER2, CCT3, CCT6B, CCT7,
CD101, CD109, CD163, CD163L1, CD180, CD1A, CD1B, CD1C, CD1D, CD200R1L, CD226, CD248, CD28, CD2BP2, CD300LF, CD302, CD37, CD3E, CD6, CD68, CD70, CD79A, CD8A, CD93, CD99L2,
CDADC1, CDAN1, CDC20, CDC20B, CDC25B, CDC40, CDC42BPA, CDC42BPG, CDC5L, CDC6, CDC73, CDCA2, CDCA7, CDH12, CDH13, CDH19, CDH2, CDH22, CDH23, CDH26, CDH5, CDH6, CDH7, CDH8, CDH9,
CDHR2, CDHR5, CDK10, CDK11B, CDK12, CDK13, CDK5, CDK5RAP2, CDK8, CDK9, CDKL2, CDKL3, CDKL5, CDKN1A, CDKN2A, CDKN2AIP, CDKN2C, CDON, CDR2, CDRT15, CDT1, CDX2, CDYL, CDYL2, CEACAM1,
CEACAM3, CEBPE, CEBPZ, CECR2, CELA2A, CELA2B, CELF5, CELSR1, CELSR3, CEMIP2, CEND1, CENPBD1P, CENPC, CENPE, CENPF, CENPH, CENPI, CENPK, CENPN, CEP112, CEP120, CEP126, CEP128, CEP152, CEP162,
CEP164, CEP170, CEP170B, CEP192, CEP295, CEP350, CEP43, CEP44, CEP70, CEP72, CEP83, CEP85, CEP85L, CEP89, CEP95, CEP97, CEPT1, CERK, CERS2, CES5A, CETN3, CFAP251, CFAP43, CFAP44, CFAP45,
CFAP46, CFAP53, CFAP57, CFAP58, CFAP65, CFAP70, CFH, CFHR3, CFHR5, CFI, CGGBP1, CGNL1, CGREF1, CHAD, CHD1, CHD1L, CHD4, CHD5, CHD7, CHD8, CHD9, CHEK2, CHGA, CHGB, CHL1,
CHMP4B, CHN1, CHODL, CHORDC1, CHPF2, CHRFAM7A, CHRM1, CHRM3, CHRM4, CHRNA2, CHRNA5, CHRNA9, CHRNB1, CHRNB2, CHRNG, CHST15, CHST3, CHST4, CHST7, CHST9, CHSY1, CHTF8, CIAO2A, CIAO3, CIBAR1,
CIC, CIITA, CILK1, CILP, CILP2, CIMIP2A, CIRBP, CIRSR, CIT, CITED2, CIZ1, CKAP2, CKAP4, CKAP5, CKM, CKS1B, CLASP2, CLASRP, CLCA1, CLCA4, CLCN1, CLCN2, CLCN3, CLCN4, CLCN5,
CLCN6, CLCNKA, CLDN14, CLDN20, CLDN8, CLEC11A, CLEC12A, CLEC17A, CLEC4A, CLGN, CLIC1, CLINT1, CLIP2, CLK2, CLK4, CLOCK, CLPX, CLRN2, CLSPN, CLSTN1, CLSTN2, CLTC, CLTCL1, CLU, CLUH,
CLVS1, CLYBL, CMPK1, CMTM1, CMTM2, CMTR2, CMYA5, CNDP2, CNFN, CNGA2, CNGB1, CNIH3, CNIH4, CNKSR1, CNN3, CNNM2, CNOT1, CNOT10, CNOT12, CNOT6L, CNOT8, CNPPD1, CNTLN, CNTN3, CNTN5,
CNTN6, CNTNAP1, CNTNAP2, CNTNAP3, CNTNAP4, CNTNAP5, CNTRL, CNTROB, COBL, COBLL1, COG2, COG3, COG6, COG7, COL11A1, COL11A2, COL12A1, COL15A1, COL17A1, COL18A1, COL19A1, COL1A1, COL1A2, COL20A1, COL21A1,
COL22A1, COL26A1, COL27A1, COL28A1, COL2A1, COL3A1, COL4A1, COL4A2, COL4A3, COL4A6, COL5A1, COL5A2, COL5A3, COL6A1, COL6A2, COL6A3, COL6A6, COL7A1, COL8A1, COL9A2, COL9A3, COLEC10, COLEC12, COMMD10, COMMD2,
COP1, COPB1, COPB2, COPG1, COPG2, COPS2, COPS3, COQ3, COQ4, COQ5, CORIN, CORO1B, CORO1C, CORO6, COX15, COX17, COX18, COX5A, CP, CPA1, CPAMD8, CPAP, CPEB3, CPEB4, CPM,
CPNE4, CPNE5, CPO, CPOX, CPS1, CPSF3, CPSF7, CPT1C, CPXM2, CPZ, CR1, CR2, CRACR2A, CRB1, CRB2, CREB3, CREB3L1, CREBBP, CRELD2, CRIM1, CRIPAK, CRLF1, CRMP1, CRNKL1, CRTAM,
CRTC3, CRY1, CRYBB1, CRYBG1, CRYBG2, CRYGA, CRYGD, CRYGN, CRYGS, CSGALNACT2, CSK, CSMD1, CSMD3, CSN2, CSNK1A1, CSNK1A1L, CSNK1E, CSNK1G3, CSNK2A2, CSPG4, CSRNP2, CSRNP3, CST1, CSTB, CSTF2T,
CTC1, CTDSP2, CTDSPL, CTIF, CTNNA2, CTNNB1, CTNND2, CTPS2, CTSA, CTSD, CTSE, CTSG, CTTN, CTTNBP2, CTTNBP2NL, CTU2, CUBN, CUEDC2, CUL2, CUL3, CUL4B, CUL5, CUL7, CUX1, CUX2,
CWF19L2, CXCL9, CXCR4, CYFIP2, CYLC1, CYP11A1, CYP17A1, CYP19A1, CYP1B1, CYP20A1, CYP21A2, CYP2B6, CYP2C9, CYP2J2, CYP4A11, CYP4A22, CYP4F11, CYP4F12, CYP4F22, CYP4Z1, CYP51A1, CYRIA, CYRIB, CYSLTR1, CYTH3,
CYTH4, D2HGDH, DAAM2, DACH1, DACH2, DACT1, DAGLB, DAO, DAPK1, DARS1, DAXX, DBN1, DBR1, DCAF1, DCAF15, DCAF4, DCAF8L1, DCC, DCDC1, DCHS1, DCHS2, DCLK1, DCLK2, DCLRE1B, DCN,
DCP1B, DCP2, DCST2, DCTN1, DCTN2, DDHD2, DDI1, DDI2, DDIT3, DDIT4L, DDR1, DDX21, DDX23, DDX24, DDX25, DDX27, DDX31, DDX39B, DDX4, DDX41, DDX46, DDX50, DDX51, DDX52, DDX53,
DDX54, DDX59, DDX60, DDX60L, DECR1, DEDD, DEFA4, DEFB113, DEGS1, DENND1A, DENND1C, DENND2A, DENND2B, DENND2D, DENND3, DENND4A, DENND4B, DENND4C, DENND5A, DEPDC1, DEPDC5, DESI1, DGCR8, DGKH, DGKI,
DHRS9, DHX15, DHX33, DHX34, DHX36, DHX37, DHX9, DIAPH3, DICER1, DIO2, DIP2A, DIP2B, DIP2C, DIS3, DISP1, DISP2, DKC1, DLD, DLEC1, DLG1, DLG2, DLG4, DLG5, DLGAP2, DLGAP4,
DLGAP5, DLL1, DLL3, DLX5, DMBT1, DMD, DMGDH, DMPK, DMRT1, DMRTA1, DMRTB1, DMTN, DMWD, DMXL1, DMXL2, DNAAF11, DNAAF4, DNAH1, DNAH10, DNAH11, DNAH12, DNAH14, DNAH17, DNAH2, DNAH3,
DNAH5, DNAH6, DNAH7, DNAH8, DNAI3, DNAI4, DNAI7, DNAJB2, DNAJC11, DNAJC14, DNAJC18, DNAJC21, DNAJC22, DNAJC28, DNAJC3, DNAJC5G, DNAJC8, DNHD1, DNM1, DNM1L, DNM2, DNM3, DNMBP, DNMT3A, DNPEP,
DNTT, DNTTIP1, DNTTIP2, DOCK1, DOCK10, DOCK11, DOCK2, DOCK3, DOCK4, DOCK5, DOCK7, DOCK8, DOCK9, DOK1, DOK2, DOK3, DOK4, DOK6, DOLK, DONSON, DOP1A, DOT1L, DPAGT1, DPEP1, DPEP2,
DPH6, DPP10, DPP7, DPP9, DPRX, DPY30, DPYS, DPYSL3, DPYSL4, DPYSL5, DQX1, DRC11, DRC2, DRD1, DRD2, DRD3, DROSHA, DSCAM, DSCAML1, DSE, DSEL, DSG1, DSG2, DSG3, DSG4,
DST, DSTYK, DTHD1, DTNA, DTWD1, DTX3, DTX3L, DTYMK, DUOX1, DUOX2, DUSP12, DUSP13B, DUSP15, DUSP22, DUSP4, DUSP7, DUSP9, DUXA, DVL1, DVL2, DVL3, DYNC1H1, DYNC1I2, DYNC1LI1, DYNC1LI2,
DYNC2I1, DYNC2I2, DYNLT1, DYRK1A, DYRK3, DYRK4, DYSF, DZIP1, DZIP3, E2F5, E2F8, EBF2, ECE2, ECEL1, ECI2, ECM1, ECM2, ECSIT, ECT2L, EDA2R, EDAR, EDC4, EDIL3, EDN3, EFCAB11,
EFCAB14, EFCAB3, EFCAB5, EFCAB6, EFCAB8, EFHC2, EFL1, EFNA4, EFNB1, EFNB3, EFR3A, EFR3B, EFTUD2, EGF, EGFL6, EGFLAM, EGFR, EGR2, EHBP1, EHD1, EHD2, EHMT1, EHMT2, EIF2A, EIF2AK1,
EIF2AK3, EIF2B3, EIF2B5, EIF2D, EIF3J, EIF3K, EIF3L, EIF3M, EIF4A1, EIF4E2, EIF4E3, EIF4G1, EIF4G2, EIF4G3, EIF5, EIF5A, EIF5B, EIF6, EIPR1, ELAPOR2, ELAVL1, ELAVL3, ELAVL4, ELF4, ELFN2,
ELL2, ELMOD1, ELMOD2, ELOA, ELOA2, ELOVL4, ELOVL7, ELP2, ELP5, EMC2, EML2, EML5, ENG, ENGASE, ENOSF1, ENPEP, ENPP2, ENPP5, ENTPD8, ENTREP3, EOMES, EP300, EP400, EPB41, EPB41L1,
EPB41L3, EPB41L4A, EPC1, EPG5, EPHA10, EPHA2, EPHA4, EPHA5, EPHA8, EPHB1, EPHB4, EPHB6, EPHX1, EPN1, EPN3, EPO, EPPK1, EPS15L1, EPS8L1, ERAL1, ERAP1, ERBIN, ERC2, ERCC5, ERI2,
ERICH6B, ERMAP, ERO1A, ESCO1, ESCO2, ESF1, ESPL1, ESR1, ESRP1, ESRRG, ETV1, EVA1A, EVI5L, EVX1, EVX2, EWSR1, EXD3, EXO5, EXOC1, EXOC2, EXOC3, EXOC3L1, EXOC3L4, EXOC4, EXOC5,
EXOC6B, EXOC7, EXOC8, EXOG, EXPH5, EXT2, EXTL1, EYA1, EYA4, F10, F5, F7, F8, FAAH, FABP12, FABP7, FAF2, FAHD2A, FAHD2B, FAM111B, FAM114A2, FAM117B, FAM120A, FAM120AOS, FAM120B,
FAM120C, FAM133B, FAM135A, FAM135B, FAM13B, FAM149A, FAM151A, FAM161B, FAM168A, FAM170A, FAM171A1, FAM174A, FAM180B, FAM181A, FAM182B, FAM184A, FAM184B, FAM193A, FAM193B, FAM204A, FAM20A, FAM221B, FAM227A, FAM234A, FAM234B,
FAM27E2, FAM47C, FAM76B, FAM81B, FAM91A1, FANCA, FANCB, FANCD2, FANCI, FANCM, FAR1, FARS2, FARSA, FARSB, FASLG, FASN, FASTKD2, FASTKD3, FAT1, FAT2, FAT3, FAT4, FATE1, FBF1, FBH1,
FBLN1, FBN2, FBN3, FBXL13, FBXL15, FBXL17, FBXL19, FBXL22, FBXL3, FBXL4, FBXL5, FBXL6, FBXL7, FBXO10, FBXO11, FBXO17, FBXO30, FBXO31, FBXO32, FBXO33, FBXO34, FBXO38, FBXO39, FBXO4, FBXO42,
FBXO46, FBXO47, FBXO8, FBXW10, FBXW10B, FBXW12, FBXW4, FBXW5, FBXW7, FCAMR, FCGBP, FCGR3B, FCHO1, FCHSD2, FCN1, FCN2, FCN3, FCRL1, FCRL2, FCRL3, FCRL4, FCSK, FDFT1, FDX2, FDXACB1,
FDXR, FEM1B, FER, FER1L6, FERMT2, FES, FETUB, FEZ1, FEZF1, FGB, FGD2, FGD3, FGD5, FGF14, FGF17, FGF21, FGFBP2, FGFR2, FGFR3, FGFR4, FGGY, FH, FHAD1, FHDC1, FHIP1B,
FHIP2A, FHL2, FHOD1, FHOD3, FICD, FIGN, FIZ1, FKBP10, FKBP15, FKBP3, FKBP5, FKBP6, FKBP8, FKBP9, FKBPL, FKRP, FLCN, FLG, FLG2, FLI1, FLII, FLNA, FLNB, FLNC, FLRT1,
FLRT2, FLT3, FLVCR1, FMN1, FMN2, FMO2, FMO4, FMO5, FMO6P, FMR1NB, FN1, FNBP1, FNBP4, FNDC3B, FNDC9, FNIP1, FNIP2, FNTA, FOCAD, FOLH1, FOLR1, FOSL1, FOSL2, FOXA2, FOXJ3,
FOXL1, FOXO4, FOXP3, FOXRED1, FOXRED2, FRAS1, FREM1, FREM2, FREM3, FRG1, FRG2B, FRG2C, FRMD4A, FRMD4B, FRMD7, FRMPD1, FRMPD2, FRMPD4, FRRS1, FRS3, FRY, FRYL, FSCN2, FSD1L, FSIP2,
FSTL4, FSTL5, FTCD, FTH1P19, FTO, FUBP3, FUCA1, FUCA2, FUNDC1, FUNDC2, FUT1, FUT9, FXR1, FXR2, FYB1, FZD2, G2E3, G6PC1, G6PC3, GAB1, GABBR1, GABRA4, GABRA6, GABRB1, GABRB2,
GABRB3, GABRG1, GABRR2, GADL1, GAK, GAL3ST1, GALK2, GALNT13, GALNT16, GALNT2, GALNT5, GALNTL5, GALNTL6, GALP, GALR1, GALT, GAN, GAPVD1, GAREM2, GARIN4, GART, GAS2L1, GAS2L2, GAS6, GAS7,
GASK1B, GATAD2A, GBE1, GBF1, GBP1, GBP2, GBP5, GBP6, GCC2, GCDH, GCLM, GCM1, GCN1, GCNA, GCNT7, GDA, GDAP1, GDF2, GDI1, GDNF, GDPD2, GEMIN6, GEMIN8, GEN1, GET3,
GFM1, GFOD2, GFPT2, GFRAL, GGA1, GGCX, GGT1, GHSR, GIGYF2, GIMAP1, GIT2, GJA1, GJA5, GJA8, GJB2, GK, GLA, GLB1, GLB1L2, GLCE, GLDN, GLI1, GLI3, GLIPR2, GLMN,
GLOD5, GLRA4, GLT1D1, GLT8D1, GLUD1, GLUD2, GLUL, GLYAT, GLYR1, GMCL1, GMEB2, GMPPB, GNA11, GNA15, GNAL, GNAT2, GNAZ, GNB4, GNE, GNL1, GNL3, GNPTAB, GNS, GOLGA1, GOLGA3,
GOLGA4, GOLGA6A, GOLGA8B, GOLGB1, GOLT1B, GON4L, GORASP2, GOT2, GP1BA, GP6, GPAM, GPATCH2, GPATCH4, GPATCH8, GPBP1L1, GPC2, GPC3, GPC4, GPC5, GPCPD1, GPD2, GPHN, GPLD1, GPM6A, GPR101,
GPR137B, GPR143, GPR149, GPR151, GPR155, GPR158, GPR161, GPR179, GPR18, GPR19, GPR22, GPR37L1, GPR4, GPR45, GPR50, GPR6, GPR83, GPRC5C, GPRIN1, GPSM2, GPX6, GRAMD1B, GRAMD2A, GRAMD2B, GRAMD4,
GRB14, GREB1L, GRIA4, GRIK4, GRIN1, GRIN2B, GRIN3A, GRIP1, GRIP2, GRK6, GRM1, GRM4, GRM5, GRM7, GRTP1, GRXCR1, GSAP, GSDMC, GSE1, GSPT2, GSTM2, GTF2B, GTF2E1, GTF2E2, GTF2F1,
GTF2H1, GTF2IRD2B, GTF3A, GTF3C1, GTF3C2, GTPBP2, GTSE1, GUCY1B1, GUCY2F, GUK1, GULP1, GUSB, GYS2, GZMH, GZMM, H1-1, H1-3, H2AC21, H2AJ, H2BW2, H3C13, H3C2, H4C1, H4C2, H4C3,
H4C4, H6PD, HACD4, HACE1, HADHA, HAPLN1, HAPLN3, HAPLN4, HARS1, HAUS3, HAUS4, HAUS6, HAUS7, HAUS8, HAX1, HBEGF, HCAR3, HCN1, HCN4, HDAC2, HDAC3, HDAC7, HDC, HDLBP, HEATR1,
HEATR5A, HEBP2, HECTD1, HECTD3, HELLS, HELT, HELZ, HERC1, HERC2, HERC3, HERPUD1, HEXD, HFM1, HGFAC, HGSNAT, HHAT, HIBCH, HIF1A, HIGD1B, HIPK1, HIPK2, HIPK3, HIRA, HIVEP1, HIVEP2,
HIVEP3, HLA-C, HLA-DQB1, HLA-E, HLA-F, HLTF, HMBOX1, HMCN1, HMGB1P1, HMGCL, HMGCR, HMGCS1, HMGCS2, HMGXB3, HNF1B, HNRNPA1L2, HNRNPA2B1, HNRNPC, HNRNPF, HNRNPH1, HNRNPH2, HNRNPH3, HNRNPL, HNRNPM, HNRNPU,
HNRNPUL1, HOGA1, HOMER3, HOMEZ, HOOK2, HOPX, HORMAD1, HORMAD2, HOXB13, HOXB7, HOXC10, HOXC11, HOXC8, HOXC9, HOXD10, HOXD12, HOXD4, HP1BP3, HPCAL4, HPD, HPGDS, HPN, HPS1, HPS3, HPS5,
HPS6, HPX, HRNR, HS1BP3, HS2ST1, HS3ST3A1, HS3ST4, HS6ST3, HSD17B11, HSF1, HSF2BP, HSP90AA1, HSP90B1, HSPA12B, HSPA13, HSPA4, HSPD1, HSPG2, HTATSF1, HTR1B, HTR1F, HTR2A, HTR3A, HTR3C, HUWE1,
HYAL3, HYAL4, HYDIN, HYOU1, IARS1, IBTK, ICAM3, ICE1, ICE2, IDE, IDH1, IDH3A, IDH3B, IDS, IFFO2, IFIT1, IFIT5, IFNA16, IFNA7, IFNAR1, IFNLR1, IFRD1, IFRD2, IFT122, IFT172,
IFT38, IFT70A, IFT80, IFT88, IGDCC3, IGDCC4, IGF1R, IGF2BP1, IGF2R, IGFBP5, IGFN1, IGSF22, IGSF3, IGSF9, IGSF9B, IKBKE, IKZF5, IL10RA, IL11RA, IL12A, IL12RB1, IL13RA1, IL13RA2, IL15RA, IL17D,
IL17F, IL17RA, IL17RB, IL17REL, IL18RAP, IL1R2, IL1RAP, IL1RAPL1, IL21R, IL2RG, IL31RA, IL32, IL36G, IL36R, IL37, IL4I1, IL7R, ILF3, ILK, IMP4, IMPDH2, INCENP, ING3, INHBB, INO80,
INPP4A, INPP5B, INPP5D, INPP5E, INPP5F, INPP5J, INS, INSIG1, INSR, INTS12, INTS14, INTS2, INTS3, INTS4, INTS6L, INTS8, INTS9, INVS, IP6K3, IPCEF1, IPO11, IPO13, IPO4, IQCH, IQGAP1,
IQGAP2, IQGAP3, IQSEC1, IQSEC3, IQUB, IRAK2, IRAK3, IREB2, IRF1, IRF2, IRF2BPL, IRF3, IRF5, IRF6, IRGC, IRX1, IRX2, IRX5, ISCA2, ISLR2, ISY1, ISYNA1, ITFG2, ITGA10, ITGA11,
ITGA2, ITGA5, ITGA6, ITGA7, ITGA8, ITGA9, ITGAD, ITGAE, ITGAL, ITGAM, ITGAX, ITGB3, ITGB4, ITGB5, ITGB7, ITGBL1, ITIH2, ITIH3, ITIH6, ITK, ITM2A, ITM2C, ITPKB, ITPR1, ITPR2,
ITPR3, ITPRID1, ITPRIP, JAK1, JAK2, JAKMIP1, JAKMIP3, JAML, JARID2, JAZF1, JMJD1C, JMJD7-PLA2G4B, JOSD2, JPH1, JRKL, JUP, KALRN, KANK4, KANSL1, KARS1, KAT2B, KAT6A, KAT6B, KATNAL1, KATNAL2,
KBTBD12, KBTBD3, KCNA1, KCNA10, KCNA5, KCNAB2, KCNB1, KCNC1, KCNC2, KCNC4, KCND1, KCND2, KCNE4, KCNF1, KCNG2, KCNH1, KCNH5, KCNH6, KCNH7, KCNJ1, KCNJ15, KCNK16, KCNK3, KCNK4, KCNK9,
KCNMB2, KCNN2, KCNN3, KCNQ1, KCNQ2, KCNT2, KCNV2, KCTD11, KCTD3, KCTD8, KDM3A, KDM3B, KDM4A, KDM4B, KDM4C, KDM5A, KDM5B, KDM5C, KDM6A, KDM6B, KDM8, KDR, KDSR, KHDRBS2, KHNYN,
KIAA0232, KIAA0319L, KIAA0408, KIAA0586, KIAA1143, KIAA1210, KIAA1217, KIAA1549, KIAA1586, KIAA1614, KIAA1671, KIAA1755, KIDINS220, KIF11, KIF13A, KIF13B, KIF14, KIF16B, KIF17, KIF18A, KIF18B, KIF1A, KIF20B, KIF21A, KIF21B,
KIF22, KIF23, KIF25, KIF3A, KIF3B, KIF4A, KIF5B, KIF5C, KIF6, KIF7, KIFAP3, KIFC1, KIFC3, KIR2DL1, KIR2DL3, KIR2DL4, KIRREL1, KIRREL2, KIT, KL, KLC1, KLC2, KLC4, KLF12, KLF3,
KLF6, KLHDC4, KLHL15, KLHL17, KLHL21, KLHL22, KLHL28, KLHL32, KLHL33, KLHL35, KLHL4, KLHL40, KLHL41, KLHL8, KLK1, KLK11, KLK14, KLKB1, KLRC1, KLRG1, KLRK1, KMT2A, KMT2C, KMT2D, KMT2E,
KNG1, KNL1, KNTC1, KPNA3, KPNA5, KPNA7, KRABD3, KRABD5, KRIT1, KRR1, KRT12, KRT20, KRT32, KRT33A, KRT39, KRT6B, KRT6C, KRT7, KRT71, KRT81, KRT82, KRT84, KRTAP1-1, KRTAP10-4, KRTAP10-6,
KRTAP16-1, KRTAP5-3, KRTAP5-4, KSR2, KTI12, KTN1, KY, KYNU, L1CAM, L3MBTL1, L3MBTL2, LACTB, LAMA1, LAMA2, LAMA3, LAMA5, LAMB1, LAMB2, LAMB3, LAMB4, LAMC1, LAMC2, LAMC3, LANCL2, LAP3,
LAPTM4B, LARP4, LARP4B, LARP7, LARS1, LAX1, LBR, LCE1B, LCE2A, LCE3D, LCMT2, LCORL, LCTL, LDAF1, LDB2, LDB3, LDHA, LDLRAD3, LDLRAP1, LEKR1, LEMD3, LENG8, LEUTX, LGALS9, LGR4,
LGR5, LGSN, LHX1, LIFR, LILRA4, LILRB2, LILRB4, LIMA1, LIN54, LINGO4, LIPA, LIPE, LIPI, LLGL2, LMAN1, LMAN1L, LMBRD2, LMF1, LMF2, LMO7, LMOD1, LMTK2, LNPEP, LNX1, LOC541473,
LONRF1, LOXHD1, LOXL4, LPA, LPAR6, LPCAT3, LPIN1, LPIN3, LPO, LPP, LRBA, LRCH2, LRCH3, LRGUK, LRIG1, LRIG2, LRIG3, LRP1, LRP10, LRP12, LRP1B, LRP2, LRP6, LRP8, LRRC1,
LRRC14, LRRC14B, LRRC15, LRRC18, LRRC28, LRRC37A3, LRRC37B, LRRC47, LRRC49, LRRC4C, LRRC53, LRRC56, LRRC57, LRRC7, LRRC8D, LRRCC1, LRRD1, LRRFIP1, LRRFIP2, LRRIQ1, LRRIQ3, LRRK1, LRRK2, LRRN1, LRRN2,
LRRN4, LRRTM1, LSM14B, LSS, LTA4H, LTB4R2, LTBP1, LTBP4, LTC4S, LTN1, LTV1, LUC7L2, LY6G6D, LY9, LYPD4, LYST, LZIC, LZTS1, LZTS3, M6PR, MAB21L1, MAB21L2, MAB21L3, MACC1, MACF1,
MACROD1, MACROH2A2, MAD1L1, MADD, MAEL, MAF1, MAFB, MAGEA10, MAGEC1, MAGED2, MAGEE2, MAGI1, MAGI3, MALT1, MAMDC4, MAMLD1, MAMSTR, MAN1A2, MAN2A2, MAN2B1, MAN2B2, MANBA, MAP1A, MAP1B, MAP2,
MAP2K4, MAP2K5, MAP2K6, MAP2K7, MAP3K1, MAP3K10, MAP3K12, MAP3K15, MAP3K19, MAP3K21, MAP3K4, MAP3K7, MAP3K9, MAP4, MAP4K4, MAP4K5, MAP7D3, MAP9, MAPK1IP1L, MAPK4, MAPK7, MAPK8, MAPK8IP3, MAPKAPK2, MAPKBP1,
MAPT, MARCHF10, MARCHF11, MARCHF8, MARCO, MARF1, MARK1, MARK3, MARK4, MAST1, MAST2, MAST4, MATN2, MATN4, MAU2, MBD1, MBD3L2, MBD5, MBL2, MBP, MBTPS1, MBTPS2, MCC, MCCC1, MCEE,
MCF2, MCF2L, MCFD2, MCHR1, MCL1, MCM10, MCM2, MCM3AP, MCM5, MCM8, MCM9, MCOLN2, MCTP2, MCUB, MCUR1, MDC1, MDFIC, MDGA2, MDN1, MDP1, MEAF6, MEAK7, MED1, MED12L, MED13,
MED13L, MED17, MED18, MED25, MEFV, MEGF6, MEGF8, MEGF9, MEIG1, MEIS1, MELK, MEMO1, MEOX2, MEP1A, MEP1B, MEPCE, MESD, MEST, MET, METTL15, METTL17, METTL18, METTL22, MFAP3, MFHAS1,
MFSD1, MFSD12, MFSD8, MGA, MGAT1, MGAT4A, MGAT4B, MGAT4C, MGAT5B, MGLL, MIA3, MICAL2, MICALL1, MID1, MIER1, MIER3, MINDY1, MINPP1, MIP, MIR3654, MIR7-3HG, MKI67, MKKS, MKNK2, MKS1,
MLC1, MLEC, MLH3, MLKL, MLLT10, MLLT6, MLXIP, MMADHC, MMD, MME, MMEL1, MMP1, MMP13, MMP19, MMP2, MMP20, MMP24, MMP26, MMRN1, MMS22L, MMUT, MN1, MOB4, MOCOS, MOCS2,
MON1A, MON1B, MON2, MORC1, MORC4, MORF4L2, MORN1, MOSPD2, MOV10, MOV10L1, MPDZ, MPEG1, MPHOSPH6, MPHOSPH9, MPND, MPO, MPP2, MPP4, MPP7, MPRIP, MPV17L, MPV17L2, MPZL2, MRAP2, MRGPRG,
MRGPRX3, MRI1, MRO, MROH7, MRPL12, MRPL22, MRPL36, MRPL37, MRPL38, MRPL44, MRPL52, MRPS10, MRPS14, MRPS18B, MRPS2, MRPS22, MRPS27, MRPS31, MRPS33, MRPS35, MRPS6, MRPS9, MRTFA, MS4A10, MS4A14
